Organism: Nakaseomyces glabratus CBS 138
Source: Gene Ontology annotations
Aspect: biological process
Evidence codes: IEA electronic annotation

Genes annotated directly (1):
- CAGL0E04642g: acts upstream of or within, IEA

GO term: SNARE complex disassembly
The disaggregation of the SNARE protein complex into its constituent components. The SNARE complex is a protein complex involved in membrane fusion; a stable ternary complex consisting of a four-helix bundle, usually formed from one R-SNARE and three Q-SNAREs with an ionic layer sandwiched between hydrophobic layers.
Identifier: GO:0035494
Parent terms: is a protein-containing complex disassembly; part of vesicle-mediated transport
